intracellular water homeostasis
Nakaseomyces glabratus CBS 138, Gene Ontology annotations

A homeostatic process involved in the maintenance of a steady state level of water within a cell.

Identifier: GO:0009992
Synonyms: cellular water homeostasis
Parent terms: is a cell volume homeostasis; is a intracellular chemical homeostasis
Aspect: biological process
Evidence codes: IEA electronic annotation

Genes annotated directly (1):
- CAGL0E05940g: acts upstream of or within, IEA
